Organism: Homo sapiens
Source: GeneSigDB
Tissue: Stem Cell
Study organism: Human
Platform: Custom cDNA Array
Source paper: PMID 16880536, table11

Genes (30):
ARC, BCL2, BNC1, CCND1, CDC34, CDH1, CTSL, DGCR6, EGR3, FOXA2, FYN, ID2, IDS, IL1R2, JAG2, MAPK11, MNAT1, MYC, MYLK, PHLDA2, PITRM1, PTCH1, RPS6KA1, RXRA, S100A7,
S100A9, SH2B3, TCEA2, TUFM, ULK1

Signature: StemCell_Kasper06_30genes
TABLE 1. qRT-PCR analysis of GLI1/EGF-regulated target gene expression in human keratinocytes
